microRNA set: GO0030216 keratinocyte differentiation
Species: Homo sapiens
Database: miEAA, miRWalk GO mature

microRNAs (74):
hsa-miR-126-3p, hsa-miR-524-5p, hsa-miR-30c-5p, hsa-miR-744-5p, hsa-let-7b-5p, hsa-miR-375-3p, hsa-miR-138-5p, hsa-miR-23a-3p, hsa-miR-26b-5p, hsa-miR-940, hsa-miR-130b-3p, hsa-miR-1226-3p, hsa-miR-21-5p, hsa-miR-1229-3p, hsa-miR-615-3p, hsa-miR-10b-5p, hsa-miR-186-5p, hsa-miR-126-5p, hsa-miR-373-3p, hsa-miR-10a-5p, hsa-miR-92a-3p, hsa-miR-103a-3p, hsa-miR-142-3p, hsa-miR-34b-3p, hsa-miR-769-3p,
hsa-miR-101-3p, hsa-miR-132-3p, hsa-miR-372-3p, hsa-miR-497-5p, hsa-miR-378a-3p, hsa-miR-33a-5p, hsa-miR-302b-3p, hsa-miR-342-5p, hsa-miR-424-5p, hsa-miR-331-3p, hsa-miR-20a-5p, hsa-miR-630, hsa-miR-155-5p, hsa-miR-10a-3p, hsa-miR-141-3p, hsa-miR-122-5p, hsa-miR-203a-3p, hsa-miR-125b-5p, hsa-miR-193b-3p, hsa-miR-200c-3p, hsa-miR-93-5p, hsa-miR-324-3p, hsa-miR-128-3p, hsa-miR-31-5p, hsa-miR-26a-5p,
hsa-miR-205-5p, hsa-miR-181a-5p, hsa-let-7a-5p, hsa-miR-484, hsa-miR-183-5p, hsa-miR-98-5p, hsa-let-7e-5p, hsa-miR-1-3p, hsa-miR-17-5p, hsa-miR-9-5p, hsa-miR-93-3p, hsa-miR-30a-5p, hsa-miR-221-3p, hsa-miR-200a-3p, hsa-miR-96-5p, hsa-miR-30d-5p, hsa-miR-196a-5p, hsa-miR-335-5p, hsa-mir-31, hsa-miR-124-3p, hsa-miR-148b-3p, hsa-miR-222-3p, hsa-miR-34a-5p, hsa-miR-16-5p
